Set: absent posterior semicircular canal
Species: Mus musculus (genes given as human orthologs)
Database: Harmonizome dataset MPO Gene-Phenotype Associations
Description: absence of the posterior segment of the long bony tube of the labyrinth that is involved in the sense of balance (Mammalian Phenotype Ontology, MP_0003163)
Link: http://www.informatics.jax.org/searches/Phat.cgi?id=MP:0003163
Set type: phenotype
Association: gene-phenotype associations from phenotyping studies of knockout mice
Measurement: association by various assays depending on phenotype

Genes (9):
- HMX3 (H6 family homeobox 3)
- GBX2 (gastrulation brain homeobox 2)
- EYA1 (EYA transcriptional coactivator and phosphatase 1)
- HOXA1 (homeobox A1)
- DLX5 (distal-less homeobox 5)
- CHD7 (chromodomain helicase DNA binding protein 7)
- FGF3 (fibroblast growth factor 3)
- NTN1 (netrin 1)
- FGF10 (fibroblast growth factor 10)
